# B-Cell Receptor -> AP-1 Signaling

Organism: Homo sapiens
Source: Enrichr library Elsevier Pathway Collection
Set type: genes taking part in a curated pathway
Resource: http://www.transgene.ru/disease-pathways/

Genes (21):
- BRAF (B-Raf proto-oncogene, serine/threonine kinase)
- MAP2K2 (mitogen-activated protein kinase kinase 2)
- PLCG2 (phospholipase C gamma 2)
- LYN (LYN proto-oncogene, Src family tyrosine kinase)
- JUN (Jun proto-oncogene, AP-1 transcription factor subunit)
- MAPK1 (mitogen-activated protein kinase 1)
- ITPR1 (inositol 1,4,5-trisphosphate receptor type 1)
- MAPK3 (mitogen-activated protein kinase 3)
- BTK (Bruton tyrosine kinase)
- CD79B (CD79b molecule)
- CD40 (CD40 molecule)
- SYK (spleen associated tyrosine kinase)
- CD40LG (CD40 ligand)
- MAP2K1 (mitogen-activated protein kinase kinase 1)
- LILRB3 (leukocyte immunoglobulin like receptor B3)
- RASGRF1 (Ras protein specific guanine nucleotide releasing factor 1)
- CD19 (CD19 molecule)
- RASGRP1 (RAS guanyl releasing protein 1)
- CD79A (CD79a molecule)
- FOS (Fos proto-oncogene, AP-1 transcription factor subunit)
- CD22 (CD22 molecule)
